Organism: Gallus gallus
Source: miRDB v6.0
Method: targets predicted by MirTarget, scored from 50 to 100; a score above 80 is most likely real

Predicted targets, score 80 to 90 (62):
- ABL2 (ABL proto-oncogene 2, non-receptor tyrosine kinase)
- ARF1 (ADP ribosylation factor 1)
- ARHGAP39L (Rho GTPase activating protein 39 like)
- B4GALNT3 (beta-1,4-N-acetyl-galactosaminyltransferase 3)
- BHLHE40 (basic helix-loop-helix family member e40)
- BMP6 (bone morphogenetic protein 6)
- CA3 (carbonic anhydrase 3B)
- CDV3 (CDV3 homolog)
- CLSPN (claspin)
- CTBP1 (C-terminal binding protein 1)
- DAGLA (diacylglycerol lipase alpha)
- DOK7 (docking protein 7)
- ELFN2 (extracellular leucine rich repeat and fibronectin type III domain containing 2)
- EP300 (E1A binding protein p300)
- EPHA1 (EPH receptor A1)
- FAM114A1 (family with sequence similarity 114 member A1)
- FAR2 (fatty acyl-CoA reductase 2)
- GALNT12 (polypeptide N-acetylgalactosaminyltransferase 12)
- GALNT2 (polypeptide N-acetylgalactosaminyltransferase 2)
- GINS3 (GINS complex subunit 3)
- GLP2R (glucagon-like peptide 2 receptor)
- GOLGA3 (golgin A3)
- GRK5 (G protein-coupled receptor kinase 5)
- HDHD2 (haloacid dehalogenase like hydrolase domain containing 2)
- HMGCS1 (3-hydroxy-3-methylglutaryl-CoA synthase 1)
- IL4R (interleukin 4 receptor)
- KCTD6 (potassium channel tetramerization domain containing 6)
- LOC124416954 (heat shock 70 kDa protein 12A-like)
- LRP12 (LDL receptor related protein 12)
- MAP6 (microtubule associated protein 6)
- MAPKAPK2 (MAPK activated protein kinase 2)
- MARCKS (myristoylated alanine rich protein kinase C substrate)
- METTL10 (methyltransferase like 10)
- MKX (mohawk homeobox)
- NCOA7 (nuclear receptor coactivator 7)
- NOS1AP (nitric oxide synthase 1 adaptor protein)
- NTRK2 (neurotrophic receptor tyrosine kinase 2)
- PCF11 (PCF11 cleavage and polyadenylation factor subunit)
- POLK (DNA polymerase kappa)
- PPM1H (protein phosphatase, Mg2+/Mn2+ dependent 1H)
- PPP2R3A (protein phosphatase 2 regulatory subunit B''alpha)
- RASSF3 (Ras association domain family member 3)
- RBBP7 (RB binding protein 7, chromatin remodeling factor)
- RIMS4 (regulating synaptic membrane exocytosis 4)
- SEPHS1 (selenophosphate synthetase 1)
- SERINC5 (serine incorporator 5)
- SIDT1 (SID1 transmembrane family member 1)
- SIKE1 (suppressor of IKBKE 1)
- SLC35C1 (solute carrier family 35 member C1)
- SORCS3 (sortilin related VPS10 domain containing receptor 3)
- TAF2 (TATA-box binding protein associated factor 2)
- TNIK (TRAF2 and NCK interacting kinase)
- TNR (tenascin R)
- TOP1 (DNA topoisomerase I)
- TPX2 (TPX2, microtubule nucleation factor)
- TRABD2A (TraB domain containing 2A)
- UBAP2 (ubiquitin associated protein 2)
- VPS36 (vacuolar protein sorting 36 homolog)
- WASF3L (WASP family member 3 like)
- XPO6 (exportin 6)
- YOD1 (YOD1 deubiquitinase)
- ZFC3H1 (zinc finger C3H1-type containing)

Predicted targets, score 90 to 100 (18):
- WWTR1 (WW domain containing transcription regulator 1)
- AJAP1 (adherens junctions associated protein 1)
- KCNS2 (potassium voltage-gated channel modifier subfamily S member 2)
- GAS6 (growth arrest specific 6)
- APPBP2 (amyloid beta precursor protein binding protein 2)
- KDM4C (lysine demethylase 4C)
- JAG1 (jagged canonical Notch ligand 1)
- SETD5 (SET domain containing 5)
- USP48 (ubiquitin specific peptidase 48)
- DOC2B (double C2 domain beta)
- USP34 (ubiquitin specific peptidase 34)
- FOXK1 (forkhead box K1)
- DCAF7 (DDB1 and CUL4 associated factor 7)
- MYBL1 (MYB proto-oncogene like 1)
- HDAC2 (histone deacetylase 2)
- ANGEL1 (angel homolog 1)
- BRAP (BRCA1 associated protein)
- HIKESHI (Hikeshi, heat shock protein nuclear import factor)

Transcript models since retired from RefSeq, score 80 or more (47):
XM_004938067, XM_004949075, XM_004949076, XM_004949080, XM_004949600, XM_015275345, XM_015275443, XM_015275673, XM_015277214, XM_015277216, XM_015277222, XM_015277954, XM_015279752, XM_015280708, XM_015280837, XM_015280842, XM_015281965, XM_015282481, XM_015282482, XM_015282737, XM_015282979, XM_015283444, XM_015284506, XM_015285653, XM_015285654,
XM_015287063, XM_015287337, XM_015287395, XM_015287564, XM_015288333, XM_015288338, XM_015288343, XM_015289119, XM_015289122, XM_015289123, XM_015289175, XM_015291716, XM_015293100, XM_015293641, XM_015295223, XM_015296439, XM_015297071, XM_015297072, XM_015297698, XM_015299362, XM_015299764, XM_415100

microRNA: gga-miR-12259-3p
